# SM lineage cell

Organism: Caenorhabditis elegans
Source: Alliance of Genome Resources curated wild-type expression

A cell that is a sex myoblast or is a lineal descendant of a sex myoblast.

Genes expressed here (2):
- bed-3 (Zinc finger BED domain-containing protein 3): (embryo Ce, RNA in situ) PMID:29481869; (L2 larva Ce, RNA in situ) PMID:29481869; 2 more
- sem-4 (Spalt-like protein sem-4): (Nematoda Life Stage, in situ reporter) PMID:28614700

Further genes annotated to more specific terms (1):
- lin-12 (lin-12/Notch intracellular domain)

Identifier: WBbt:0008601
Parent terms: is a M lineage cell
Child terms with annotated genes: SM lineage cell hermaphrodite (1)
